# Coronavirus infectious disease

Organism: Mus musculus
Source: Rat Genome Database disease ontology annotations
Further genes annotated only to more specific terms: 1020
Evidence codes: IAGP association of genotype and phenotype; IEP expression pattern; IMP mutant phenotype; ISO sequence orthology

A viral infectious disease that has material basis in Coronavirus.

Genes annotated directly (24):
- Ccl2 (C-C motif chemokine ligand 2): ISO from CTD PMID:20484496
- Cxcl10 (C-X-C motif chemokine ligand 10): IEP PMID:19906920; IMP PMID:19626487
- Tnf (tumor necrosis factor): IEP PMID:19906920
- Ccl3 (C-C motif chemokine ligand 3): IEP PMID:19906920
- Ctsl (cathepsin L): ISO from CTD PMID:16081529
- Ccr5 (C-C motif chemokine receptor 5): IAGP from MouseDO; IEP PMID:19906920; IMP PMID:11543653
- Ifnb1 (interferon beta 1, fibroblast): ISO from CTD PMID:24323636
- Il5 (interleukin 5): IEP PMID:19906920
- Mapk1 (mitogen-activated protein kinase 1): ISO from CTD PMID:20484496
- Mapk3 (mitogen-activated protein kinase 3): ISO from CTD PMID:20484496
- Il10 (interleukin 10): IEP PMID:28493345
- Mbl2 (mannose-binding lectin (protein C) 2): ISO PMID:15838797
- Ifng (interferon gamma): IEP PMID:19906920
- Ace (angiotensin I converting enzyme): ISO PMID:17108019
- Cxcl3 (C-X-C motif chemokine ligand 3): ISO PMID:17804032
- Pi4kb (phosphatidylinositol 4-kinase beta): ISO from CTD PMID:22253445
- Cd209a (CD209a antigen): ISO PMID:20864747
- Dpp4 (dipeptidylpeptidase 4): ISO from CTD PMID:30626688
- Tmprss11d (transmembrane protease, serine 11d): ISO from CTD PMID:24227843
- Il6 (interleukin 6): IEP PMID:19906920
- Il2 (interleukin 2): IEP PMID:19906920
- Ace2 (angiotensin converting enzyme 2): ISO from CTD PMID:14647384
- Cxcl2 (C-X-C motif chemokine ligand 2): ISO PMID:17804032
- Sftpd (surfactant associated protein D): ISO PMID:19741068

Genes annotated directly: IAGP from MouseDO (8):
Ccr1 Ccr2 Egfr Muc4 Myd88 Ppp1r14c Serpine1 Ticam2

Identifier: DOID:0080599
Synonyms: Coronavirus infection; Coronavirus Infections
Parent terms: is a Coronaviridae Infections
Child terms with annotated genes: COVID-19 (979); Middle East respiratory syndrome (19); multisystem inflammatory syndrome in children (13); long COVID (2); severe acute respiratory syndrome (91); Transmissible Gastroenteritis, of Swine (1)
